Disease: Marinesco-Sjogren syndrome
Species: Homo sapiens
Database: Rat Genome Database disease ontology annotations
Description: A syndrome characterized by congenital cataracts, cerebellar ataxia, progressive muscle weakness due to myopathy, and delayed psychomotor development.
Identifier: DOID:0080195
Synonyms: Garland-Moorhouse syndrome; hereditary oligophrenic cerebello-lental degeneration; Marinesco-Garland syndrome; Marinesco Sjogren Garland syndrome; Marinesco-Sjogren-like syndrome (MSLS); Marinesco Sjogren syndrome hypergonadotrophic hypogonadism
Parent terms: is a autosomal recessive cerebellar ataxia; is a muscular disease; is a intellectual disability; is a syndrome; is a cataract
Evidence codes: IAGP association of genotype and phenotype

Genes annotated directly (2):
- SIL1 (SIL1 nucleotide exchange factor): IAGP from ClinVar; IAGP from ClinVar PMID:16199547; IAGP from ClinVar PMID:16282977; 6 more
- EIF2A (eukaryotic translation initiation factor 2A): IAGP from ClinVar PMID:25741868
